Organism: Homo sapiens
Source: Harmonizome dataset Pathway Commons Protein-Protein Interactions
Set type: interacting protein
Association: protein-protein associations from low-throughput or high-throughput protein-protein interaction data
Measurement: association by data aggregation

Genes (149):
- ACTL6A (actin like 6A)
- ADNP (activity dependent neuroprotector homeobox)
- AHDC1 (AT-hook DNA binding motif containing 1)
- ANKLE2 (ankyrin repeat and LEM domain containing 2)
- AURKB (aurora kinase B)
- BCL7A (BAF chromatin remodeling complex subunit BCL7A)
- BUB1B (BUB1 mitotic checkpoint serine/threonine kinase B)
- CBX1 (chromobox 1)
- CBX3 (chromobox 3)
- CBX5 (chromobox 5)
- CCNB1 (cyclin B1)
- CCNB2 (cyclin B2)
- CCT2 (chaperonin containing TCP1 subunit 2)
- CCT3 (chaperonin containing TCP1 subunit 3)
- CCT4 (chaperonin containing TCP1 subunit 4)
- CCT5 (chaperonin containing TCP1 subunit 5)
- CCT6A (chaperonin containing TCP1 subunit 6A)
- CCT7 (chaperonin containing TCP1 subunit 7)
- CCT8 (chaperonin containing TCP1 subunit 8)
- CDCA5 (cell division cycle associated 5)
- CDCA8 (cell division cycle associated 8)
- CDK1 (cyclin dependent kinase 1)
- CHAF1A (chromatin assembly factor 1 subunit A)
- CHAF1B (chromatin assembly factor 1 subunit B)
- CHAMP1 (chromosome alignment maintaining phosphoprotein 1)
- DSN1 (DSN1 component of MIS12 kinetochore complex)
- EHMT1 (euchromatic histone lysine methyltransferase 1)
- EHMT2 (euchromatic histone lysine methyltransferase 2)
- ELAVL1 (ELAV like RNA binding protein 1)
- ESPL1 (extra spindle pole bodies like 1, separase)
- FECH (ferrochelatase)
- IGBP1 (immunoglobulin binding protein 1)
- INCENP (inner centromere protein)
- IPO8 (importin 8)
- KPNA2 (karyopherin subunit alpha 2)
- KPNA3 (karyopherin subunit alpha 3)
- KPNA4 (karyopherin subunit alpha 4)
- LRIF1 (ligand dependent nuclear receptor interacting factor 1)
- LRRC59 (leucine rich repeat containing 59)
- MAP7D3 (MAP7 domain containing 3)
- MAU2 (MAU2 sister chromatid cohesion factor)
- MIS12 (MIS12 kinetochore complex component)
- MOB4 (MOB family member 4, phocein)
- MTREX (Mtr4 exosome RNA helicase)
- NARF (nuclear prelamin A recognition factor)
- NEK2 (NIMA related kinase 2)
- NIPBL (NIPBL cohesin loading factor)
- NSL1 (NSL1 component of MIS12 kinetochore complex)
- PDS5A (PDS5 cohesin associated factor A)
- PDS5B (PDS5 cohesin associated factor B)
- PFDN2 (prefoldin subunit 2)
- PFDN5 (prefoldin subunit 5)
- PFDN6 (prefoldin subunit 6)
- PLK1 (polo like kinase 1)
- PMF1 (polyamine modulated factor 1)
- POGZ (pogo transposable element derived with ZNF domain)
- PPFIA1 (PPFI scaffold protein A1)
- PPM1A (protein phosphatase, Mg2+/Mn2+ dependent 1A)
- PPME1 (protein phosphatase methylesterase 1)
- PPP2CA (protein phosphatase 2 catalytic subunit alpha)
- PPP2CB (protein phosphatase 2 catalytic subunit beta)
- PPP2R1A (protein phosphatase 2 scaffold subunit Aalpha)
- PPP2R1B (protein phosphatase 2 scaffold subunit Abeta)
- PPP2R2A (protein phosphatase 2 regulatory subunit Balpha)
- PPP2R2D (protein phosphatase 2 regulatory subunit Bdelta)
- PPP2R5A (protein phosphatase 2 regulatory subunit B'alpha)
- PPP2R5B (protein phosphatase 2 regulatory subunit B'beta)
- PPP2R5C (protein phosphatase 2 regulatory subunit B'gamma)
- PPP2R5D (protein phosphatase 2 regulatory subunit B'delta)
- PPP2R5E (protein phosphatase 2 regulatory subunit B'epsilon)
- PRKDC (protein kinase, DNA-activated, catalytic subunit)
- PRR14 (proline rich 14)
- PRR14L (proline rich 14 like)
- RAD21 (RAD21 cohesin complex component)
- RBBP4 (RB binding protein 4, chromatin remodeling factor)
- RBBP7 (RB binding protein 7, chromatin remodeling factor)
- RBM7 (RNA binding motif protein 7)
- RLF (RLF zinc finger)
- RPL10A (ribosomal protein L10a)
- RPL26 (ribosomal protein L26)
- RPL26L1 (ribosomal protein L26 like 1)
- RPL28 (ribosomal protein L28)
- RPL5 (ribosomal protein L5)
- RPL7 (ribosomal protein L7)
- RPL7A (ribosomal protein L7a)
- RPLP1 (ribosomal protein lateral stalk subunit P1)
- S100A9 (S100 calcium binding protein A9)
- SCAI (suppressor of cancer cell invasion)
- SENP7 (SUMO specific peptidase 7)
- SERTAD4 (SERTA domain containing 4)
- SET (SET nuclear proto-oncogene)
- SGO2 (shugoshin 2)
- SIKE1 (suppressor of IKBKE 1)
- SLMAP (sarcolemma associated protein)
- SMARCA2 (SWI/SNF related BAF chromatin remodeling complex subunit ATPase 2)
- SMARCA4 (SWI/SNF related BAF chromatin remodeling complex subunit ATPase 4)
- SMC1A (structural maintenance of chromosomes 1A)
- SMC3 (structural maintenance of chromosomes 3)
- STAG2 (STAG2 cohesin complex component)
- STRIP1 (striatin interacting protein 1)
- STRN (striatin)
- STRN3 (striatin 3)
- STRN4 (striatin 4)
- SUV39H1 (SUV39H1 histone lysine methyltransferase)
- SUV39H2 (SUV39H2 histone lysine methyltransferase)
- SUZ12 (SUZ12 polycomb repressive complex 2 subunit)
- TCP1 (t-complex 1)
- TIMM50 (translocase of inner mitochondrial membrane 50)
- TRIM28 (tripartite motif containing 28)
- UBC (ubiquitin C)
- VBP1 (VHL binding protein 1)
- WAPL (WAPL cohesin release factor)
- WIZ (WIZ zinc finger)
- XRCC5 (X-ray repair cross complementing 5)
- XRCC6 (X-ray repair cross complementing 6)
- ZCCHC8 (zinc finger CCHC-type containing 8)
- ZFP1 (ZFP1 zinc finger protein)
- ZFP82 (ZFP82 zinc finger protein)
- ZMYM3 (zinc finger MYM-type containing 3)
- ZNF195 (zinc finger protein 195)
- ZNF227 (zinc finger protein 227)
- ZNF264 (zinc finger protein 264)
- ZNF274 (zinc finger protein 274)
- ZNF280D (zinc finger protein 280D)
- ZNF302 (zinc finger protein 302)
- ZNF324 (zinc finger protein 324)
- ZNF324B (zinc finger protein 324B)
- ZNF45 (zinc finger protein 45)
- ZNF460 (zinc finger protein 460)
- ZNF462 (zinc finger protein 462)
- ZNF483 (zinc finger protein 483)
- ZNF518A (zinc finger protein 518A)
- ZNF552 (zinc finger protein 552)
- ZNF566 (zinc finger protein 566)
- ZNF568 (zinc finger protein 568)
- ZNF569 (zinc finger protein 569)
- ZNF585A (zinc finger protein 585A)
- ZNF585B (zinc finger protein 585B)
- ZNF620 (zinc finger protein 620)
- ZNF625 (zinc finger protein 625)
- ZNF649 (zinc finger protein 649)
- ZNF688 (zinc finger protein 688)
- ZNF689 (zinc finger protein 689)
- ZNF724 (zinc finger protein 724)
- ZNF747 (zinc finger protein 747)
- ZNF764 (zinc finger protein 764)
- ZNF773 (zinc finger protein 773)
- ZNF8 (zinc finger protein 8)
- ZNF829 (zinc finger protein 829)

Gene set: SGOL1
shugoshin-like 1 (S. pombe). The protein encoded by this gene is a member of the shugoshin family of proteins. This protein is thought to protect centromeric cohesin from cleavage during mitotic prophase by preventing phosphorylation of a cohesin subunit. Reduced expression of this gene leads to the premature loss of centromeric cohesion, mis-segregation of sister chromatids, and mitotic arrest. Evidence suggests that this protein also protects a small subset of cohesin found along the length of the chromosome arms during mitotic prophase. An isoform lacking exon 6 has been shown to play a role in the cohesion of centrioles (PMID: 16582621 and PMID:18331714). Mutations in this gene have been associated with Chronic Atrial and Intestinal Dysrhythmia (CAID) syndrome, characterized by the co-occurrence of Sick Sinus Syndrome (SSS) and Chronic Intestinal Pseudo-obstruction (CIPO) within the first four decades of life (PMID:25282101). Fibroblast cells from CAID patients exhibited both increased cell proliferation and higher rates of senescence. Pseudogenes of this gene have been found on chromosomes 1 and 7. Alternative splicing results in multiple transcript variants. [provided by RefSeq, Mar 2015] (NCBI Entrez Gene Database, 151648)
Link: http://www.ncbi.nlm.nih.gov/gene/151648
